Organism: Homo sapiens
Source: Probes & Drugs

Targets (19):
- GABRA1 (gamma-aminobutyric acid type A receptor subunit alpha1): biochemical pActivity 8.04
- GABRA2 (gamma-aminobutyric acid type A receptor subunit alpha2): positive allosteric modulator
- GABRA3 (gamma-aminobutyric acid type A receptor subunit alpha3): positive allosteric modulator
- GABRA4 (gamma-aminobutyric acid type A receptor subunit alpha4): positive allosteric modulator
- GABRA5 (gamma-aminobutyric acid type A receptor subunit alpha5): positive allosteric modulator
- GABRA6 (gamma-aminobutyric acid type A receptor subunit alpha6): positive allosteric modulator
- GABRB1 (gamma-aminobutyric acid type A receptor subunit beta1): positive allosteric modulator
- GABRB2 (gamma-aminobutyric acid type A receptor subunit beta2): positive allosteric modulator
- GABRB3 (gamma-aminobutyric acid type A receptor subunit beta3): positive allosteric modulator
- GABRD (gamma-aminobutyric acid type A receptor subunit delta): positive allosteric modulator
- GABRE (gamma-aminobutyric acid type A receptor subunit epsilon): positive allosteric modulator
- GABRG1 (gamma-aminobutyric acid type A receptor subunit gamma1): positive allosteric modulator
- GABRG2 (gamma-aminobutyric acid type A receptor subunit gamma2): positive allosteric modulator
- GABRG3 (gamma-aminobutyric acid type A receptor subunit gamma3): positive allosteric modulator
- GABRP (gamma-aminobutyric acid type A receptor subunit pi): positive allosteric modulator
- GABRQ (gamma-aminobutyric acid type A receptor subunit theta): positive allosteric modulator
- OPRK1 (opioid receptor kappa 1): biochemical pActivity 5.6
- PDE4D (phosphodiesterase 4D): biochemical pActivity 4.72
- PTAFR (platelet activating factor receptor): antagonist

Compound: ETIZOLAM
